# PMC6361534 F1

Organism: Homo sapiens
Source: Enrichr library PFOCR Pathways 2023
Set type: genes read from a pathway figure of a published paper
Resource: https://pfocr.wikipathways.org/

Genes (9):
- C3 (complement C3)
- C4A (complement C4A (Chido/Rodgers blood group))
- C4B (complement C4B (Chido/Rodgers blood group))
- C5 (complement C5)
- C6 (complement C6)
- C9 (complement C9)
- CD59 (CD59 molecule (CD59 blood group))
- CD59B
- TCN1 (transcobalamin 1)

Study: PMC6361534
